Organism: Drosophila melanogaster
Source: FlyEnrichr library GO Biological Process GeneRIF Predicted zscore
Set type: genes predicted for the term from their co-expression with genes already linked to it

Genes (17):
- Cap-D2 (CAP-D2 condensin subunit)
- Chro (Chromator)
- ds (dachsous)
- fj (four-jointed)
- ft (fat)
- ihog (interference hedgehog)
- Inx2 (Innexin 2)
- jumu (jumeau)
- Lam (Lamin)
- N (Notch)
- pzg (putzig)
- robo2 (roundabout 2)
- shg (shotgun)
- Src42A (Src oncogene at 42A)
- Tollo (tollo)
- Wnt5 (Wnt oncogene analog 5)
- XNP (XNP)

Set: myoblast proliferation (GO:0051450)
